Organism: Drosophila melanogaster
Source: FlyBase phenotype annotations (phenotypic class, or the anatomical structure affected)

Genes whose perturbation gives this phenotype (10):
- aurA (aurora A): aurA<8839> PMID:22215808
- cold (coiled): cold<f05607> (embryonic stage 17) PMID:21613501
- egh (egghead): egh<62d18> (increased number, third instar larval stage) PMID:22493273
- fzr (fizzy-related): fzr<8F3> (ectopic, somatic clone) PMID:18430931; fzr<3> (ectopic, third instar larval stage) PMID:18430931; fzr<e6> (ectopic, third instar larval stage) PMID:18430931
- gcm (glial cells missing): gcm<N7-4> PMID:11262244
- loco (locomotion defects): loco<P452> PMID:18430931
- N (Notch): N<55e11> (somatic clone) PMID:19782677; N<55e11> (somatic clone) PMID:11262244; N<l1N-ts1> (somatic clone) PMID:11262244
- nej (nejire): nej<XII-13D1> PMID:21213301
- Ntan1 (N-terminal amidohydrolase 1): Ntan1<Mz97> (third instar larval stage) PMID:30002129
- tgo (tango): tgo<A1-42> PMID:21213301; tgo<C8> PMID:21213301

Further genes annotated to more specific terms (8):
- Pka-C1 (Protein kinase, cAMP-dependent, catalytic subunit 1)
- numb (numb)
- mir-285 (mir-285 stem loop)
- spin (spinster)
- abd-A (abdominal A)
- Ubx (Ultrabithorax)
- mam (mastermind)
- hkb (huckebein)

Phenotype: subperineurial glial cell
Glial cell that forms the subperineurial glial sheath. These cells are polyploid. They increase in size and ploidy as the nervous system grows during development (Kremer et al., 2017).
Identifier: FBbt:00001258
Synonyms: inner perineural sheath cell; inner perineurial sheath cell; SPG; subperineurial associated glial cell
Parent terms: is a surface glial cell; part of subperineurial glial sheath
Child terms with annotated genes: CNS subperineurial glial cell (7); embryonic/larval subperineurial glial cell (9); PNS subperineurial glial cell (1)
